# PMC2920345 F3

Organism: Homo sapiens
Source: Enrichr library PFOCR Pathways 2023
Set type: genes read from a pathway figure of a published paper
Resource: https://pfocr.wikipathways.org/

Genes (9):
- STAT2 (signal transducer and activator of transcription 2)
- SARS1 (seryl-tRNA synthetase 1)
- INS2
- FEV (FEV transcription factor, ETS family member)
- IRF9 (interferon regulatory factor 9)
- JAK1 (Janus kinase 1)
- INS (insulin)
- STAT1 (signal transducer and activator of transcription 1)
- TYK2 (tyrosine kinase 2)

Study: PMC2920345
